Organism: Homo sapiens
Source: Harmonizome dataset GeneSigDB Published Gene Signatures
Set type: PubMedID
Association: gene-PubMedID associations by PubMedID of publication reporting gene signature
Measurement: association by data aggregation

Genes (80):
ABCC1 ACE ADAM12 ADAMTS3 ALDH8A1 ARF1 ARPC3 ATF7 ATF7IP ATOX1 ATP7A ATRX CD36 CD69 CEBPB CHRNA7 CKS2 CNN1 CRYAB CSF2RB CYB5A CYBB CYBRD1 CYP51A1 DDX18
EIF4A1 EIF4A3 FBLN2 GBP1 GDF11 GPD2 GSTA2 GTF3C5 HELZ HK1 HSF2 HSPB8 IFNGR2 IL16 INPP5A ITGB5 JAM2 KAT6B LDHC LIG4 LIPC MET MPP3 MT1H MYO5B
NET1 NFYB PDCD10 PDCD2 PDGFRL PDHA1 POLR2F PPP2CA PRKAB2 PRKACA PTPRCAP RAB11B RAB1B RAB2A RAB6A RAB7A RABGGTB RBM6 RFC1 RIT2 RUFY3 SP3 STAT3 STAT5B TFDP2
TIE1 TNFRSF10B TRAF6 UBR2 USP9X

Gene list: 15897889-Table4
Study: PMID:15897889
Link: http://genesigdb.org/genesigdb/signaturedetail.jsp?signatureId=15897889-Table4
